Organism: Homo sapiens
Source: miEAA, NPInter mature

microRNAs (2):
- hsa-miR-23a-3p
- hsa-miR-615-3p

microRNA set: ABCD1
